common variable immunodeficiency 8
Homo sapiens, Rat Genome Database disease ontology annotations

A common variable immunodeficiency that has material basis in homozygous mutation in the LRBA gene on chromosome 4q31.

Identifier: DOID:0081151
Synonyms: COMBINED IMMUNODEFICIENCY DUE TO LRBA DEFICIENCY; common variable immunodeficiency-8 (CVID8) with autoimmunity; Common Variable Immunodeficiency 8, with Autoimmunity; CVID8; LRBA DEFICIENCY; LRBA-RELATED CONDITION
Parent terms: is a autosomal recessive disease; is a common variable immunodeficiency
Evidence codes: IAGP association of genotype and phenotype

Genes annotated directly (1):
- LRBA (LPS responsive beige-like anchor protein): IAGP from ClinVar; IAGP from OMIM; IAGP from ClinVar PMID:16199547; 6 more
